Organism: Homo sapiens
Source: GeneSigDB
Tissue: Leukemia
Study organism: Human
Platform: Agilent Array (custom)
Source paper: PMID 19855078, TableS3b1

Genes (15):
MSH4 KIR3DX1 CPNE7 NR2F1 GDF6 RCOR2 MIR1915HG ZBTB7A ZCCHC13 RAB6B CTSA TSC22D1 RARRES2 HOXA7 PACSIN3

Signature: Leukemia_Stumpel09_20genes_3B
Table S3. The top 20 of genes most significantly hypermethylated in each genetic subtype of infant ALL (compared with the other subgroups) are listed in order of decreasing statistical significance Top20 methylated in t(11;19)-positive cases: (permutation testing (global test): p-value= 8e-04)
